Organism: Drosophila melanogaster
Source: Gene Ontology annotations
Aspect: cellular component
Evidence codes: HDA high-throughput direct assay; IBA biological aspect of ancestor; IDA direct assay; IEA electronic annotation; ISM sequence model

Genes annotated directly (79):
- RpS9 (Ribosomal protein S9): located in, HDA PMID:16889426 | part of, IDA PMID:23636399
- RpS24 (Ribosomal protein S24): located in, HDA PMID:16889426 | part of, IDA PMID:23636399
- RpS10a (Ribosomal protein S10a): part of, IDA PMID:23636399
- RpL37A (Ribosomal protein L37A): is active in, IBA | part of, IDA PMID:23636399
- RpL18 (Ribosomal protein L18): located in, HDA PMID:16889426 | part of, IDA PMID:23636399
- RpL19 (Ribosomal protein L19): located in, HDA PMID:16889426 | part of, IDA PMID:23636399
- RpS26 (Ribosomal protein S26): part of, IDA PMID:23636399
- RpL38 (Ribosomal protein L38): located in, HDA PMID:16889426 | part of, IDA PMID:23636399
- RpL30 (Ribosomal protein L30): located in, HDA PMID:16889426 | part of, IDA PMID:23636399
- RpS16 (Ribosomal protein S16): located in, HDA PMID:16889426; IEA | part of, IDA PMID:23636399
- RpS25 (Ribosomal protein S25): located in, HDA PMID:16889426 | part of, IDA PMID:23636399
- RpL7A (Ribosomal protein L7A): located in, HDA PMID:16889426 | part of, IDA PMID:23636399
- RpLP1 (Ribosomal protein LP1): located in, HDA PMID:16889426; IEA | part of, IDA PMID:23636399
- RpL13 (Ribosomal protein L13): located in, HDA PMID:16889426 | part of, IDA PMID:23636399
- RpLP0 (Ribosomal protein LP0): located in, HDA PMID:16889426 | part of, IDA PMID:23636399
- RpS12 (Ribosomal protein S12): part of, IDA PMID:23636399
- RpS8 (Ribosomal protein S8): located in, HDA PMID:16889426 | part of, IDA PMID:23636399
- RpL17 (Ribosomal protein L17): part of, IDA PMID:23636399
- RpL22 (Ribosomal protein L22): located in, HDA PMID:16889426 | part of, IDA PMID:23636399
- RpS14a (Ribosomal protein S14a): located in, HDA PMID:16889426; IEA | part of, IDA PMID:23636399
- RpL9 (Ribosomal protein L9): located in, HDA PMID:16889426 | part of, IDA PMID:23636399
- RpL24 (Ribosomal protein L24): located in, HDA PMID:16889426 | part of, IDA PMID:23636399
- RpL29 (Ribosomal protein L29): part of, IDA PMID:23636399
- RpL32 (Ribosomal protein L32): part of, IDA PMID:23636399
- RpL3 (Ribosomal protein L3): part of, IDA PMID:23636399
- RpS2 (Ribosomal protein S2): located in, HDA PMID:16889426 | part of, IDA PMID:23636399
- RpL35 (Ribosomal protein L35): located in, HDA PMID:16889426
- RpS10b (Ribosomal protein S10b): located in, HDA PMID:16889426
- RpS4 (Ribosomal protein S4): located in, HDA PMID:16889426 | part of, IDA PMID:23636399
- RpL36A (Ribosomal protein L36A): part of, IDA PMID:23636399
- RpL7 (Ribosomal protein L7): located in, HDA PMID:16889426 | part of, IDA PMID:23636399
- RpL27A (Ribosomal protein L27A): located in, HDA PMID:16889426 | part of, IDA PMID:23636399
- RpS23 (Ribosomal protein S23): located in, HDA PMID:16889426 | part of, IDA PMID:23636399
- RpLP2 (Ribosomal protein LP2): located in, HDA PMID:16889426; IEA | part of, IDA PMID:23636399
- RpL11 (Ribosomal protein L11): located in, HDA PMID:16889426 | part of, IDA PMID:23636399
- RpS3 (Ribosomal protein S3): located in, HDA PMID:16889426; IEA | part of, IDA PMID:23636399
- RpL35A (Ribosomal protein L35A): located in, HDA PMID:16889426
- RpS3A (Ribosomal protein S3A): part of, IDA PMID:23636399
- RpL15 (Ribosomal protein L15): part of, IDA PMID:23636399
- RpS27 (Ribosomal protein S27): located in, HDA PMID:16889426 | part of, IDA PMID:23636399
- RpL21 (Ribosomal protein L21): located in, HDA PMID:16889426 | part of, IDA PMID:23636399
- RpL4 (Ribosomal protein L4): located in, HDA PMID:16889426 | part of, IDA PMID:23636399
- Rack1 (Receptor of activated protein kinase C 1): part of, IDA PMID:23636399
- RpS28b (Ribosomal protein S28b): part of, IDA PMID:23636399
- RpL28 (Ribosomal protein L28): part of, IDA PMID:23636399
- RpL34b (Ribosomal protein L34b): located in, HDA PMID:16889426
- RpL10 (Ribosomal protein L10): located in, HDA PMID:16889426 | part of, IDA PMID:23636399
- sta (stubarista): located in, HDA PMID:16889426 | part of, IDA PMID:23636399
- RpS6 (Ribosomal protein S6): located in, HDA PMID:16889426 | part of, IDA PMID:23636399
- RpL23A (Ribosomal protein L23A): located in, HDA PMID:16889426 | part of, IDA PMID:23636399
- RpS20 (Ribosomal protein S20): part of, IDA PMID:23636399
- RpL34a (Ribosomal protein L34a): part of, IDA PMID:23636399
- RpS14b (Ribosomal protein S14b): located in, IEA | part of, IDA PMID:23636399
- RpL10Ab (Ribosomal protein L10Ab): part of, IDA PMID:23636399
- RpS17 (Ribosomal protein S17): located in, HDA PMID:16889426; IEA | part of, IDA PMID:23636399
- RpL6 (Ribosomal protein L6): located in, HDA PMID:16889426 | part of, IDA PMID:23636399
- RpL36 (Ribosomal protein L36): located in, HDA PMID:16889426 | part of, IDA PMID:23636399
- RpS15 (Ribosomal protein S15): part of, IDA PMID:23636399
- RpL13A (Ribosomal protein L13A): located in, HDA PMID:16889426 | part of, IDA PMID:23636399
- RpL5 (Ribosomal protein L5): located in, HDA PMID:16889426 | part of, IDA PMID:23636399
- RpS7 (Ribosomal protein S7): part of, IDA PMID:23636399
- RpL26 (Ribosomal protein L26): located in, HDA PMID:16889426 | part of, IDA PMID:23636399
- RpS15Aa (Ribosomal protein S15Aa): located in, HDA PMID:16889426 | part of, IDA PMID:23636399
- RpS27A (Ribosomal protein S27A): is active in, IBA | part of, IDA PMID:23636399
- RpS5a (Ribosomal protein S5a): located in, HDA PMID:16889426; IEA | part of, IDA PMID:23636399
- RpS21 (Ribosomal protein S21): located in, HDA PMID:16889426 | part of, IDA PMID:23636399
- RpS29 (Ribosomal protein S29): part of, IDA PMID:23636399
- RpL12 (Ribosomal protein L12): located in, HDA PMID:16889426 | part of, IDA PMID:23636399
- RpL8 (Ribosomal protein L8): located in, HDA PMID:16889426 | part of, IDA PMID:23636399
- RpL23 (Ribosomal protein L23): part of, IDA PMID:23636399
- RpL31 (Ribosomal protein L31): located in, HDA PMID:16889426 | part of, IDA PMID:23636399
- RpL18A (Ribosomal protein L18A): part of, IDA PMID:23636399
- RpL27 (Ribosomal protein L27): part of, IDA PMID:23636399
- RpS19a (Ribosomal protein S19a): located in, HDA PMID:16889426 | part of, IDA PMID:23636399
- RpS13 (Ribosomal protein S13): located in, HDA PMID:16889426 | part of, IDA PMID:23636399
- RpS18 (Ribosomal protein S18): part of, IDA PMID:23636399
- RpS11 (Ribosomal protein S11): located in, IEA | part of, IDA PMID:23636399
- RpL37-1 (Ribosomal protein L37-1): part of, IDA PMID:23636399
- RpL14 (Ribosomal protein L14): located in, HDA PMID:16889426 | part of, IDA PMID:23636399

Genes annotated directly: is active in, IBA (6):
CG12725 Ubi-p63E RpL40 pelo CG11700 Ubi-p5E

Genes annotated directly: located in, ISM (96):
- 5SrRNA:CR33428 (5S ribosomal RNA)
- 5SrRNA:CR33367 (5S ribosomal RNA)
- 5SrRNA:CR33370 (5S ribosomal RNA)
- 5SrRNA:CR33389 (5S ribosomal RNA)
- 5SrRNA:CR33409 (5S ribosomal RNA)
- 5SrRNA:CR33414 (5S ribosomal RNA)
- 5SrRNA:CR33445 (5S ribosomal RNA)
- 5SrRNA:CR33429 (5S ribosomal RNA)
- 5SrRNA:CR33450 (5S ribosomal RNA)
- 5SrRNA:CR33404 (5S ribosomal RNA)
- 5SrRNA:CR33384 (5S ribosomal RNA)
- 5SrRNA:CR33422 (5S ribosomal RNA)
- 5SrRNA:CR33381 (5S ribosomal RNA)
- 5SrRNA:CR33426 (5S ribosomal RNA)
- 5SrRNA:CR33390 (5S ribosomal RNA)
- 5SrRNA:CR33388 (5S ribosomal RNA)
- 5SrRNA:CR33361 (5S ribosomal RNA)
- 5SrRNA:CR33444 (5S ribosomal RNA)
- 5SrRNA:CR33423 (5S ribosomal RNA)
- 5SrRNA:CR33420 (5S ribosomal RNA)
- 5SrRNA:CR33401 (5S ribosomal RNA)
- 5SrRNA:CR33446 (5S ribosomal RNA)
- 5SrRNA:CR33415 (5S ribosomal RNA)
- 5SrRNA:CR33387 (5S ribosomal RNA)
- 5SrRNA:CR33410 (5S ribosomal RNA)
- 5SrRNA:CR33373 (5S ribosomal RNA)
- 5SrRNA:CR33435 (5S ribosomal RNA)
- 5SrRNA:CR33366 (5S ribosomal RNA)
- 5SrRNA:CR33443 (5S ribosomal RNA)
- 5SrRNA:CR33385 (5S ribosomal RNA)
- 5SrRNA:CR33413 (5S ribosomal RNA)
- 5SrRNA:CR33408 (5S ribosomal RNA)
- 5SrRNA:CR33438 (5S ribosomal RNA)
- 5SrRNA:CR33425 (5S ribosomal RNA)
- 5SrRNA:CR33449 (5S ribosomal RNA)
- 5SrRNA:CR33365 (5S ribosomal RNA)
- 5SrRNA:CR33353 (5S ribosomal RNA)
- 5SrRNA:CR33374 (5S ribosomal RNA)
- 5SrRNA:CR33383 (5S ribosomal RNA)
- 5SrRNA:CR33372 (5S ribosomal RNA)
- 5SrRNA:CR33448 (5S ribosomal RNA)
- 5SrRNA:CR33398 (5S ribosomal RNA)
- 5SrRNA:CR33359 (5S ribosomal RNA)
- 5SrRNA:CR33391 (5S ribosomal RNA)
- 5SrRNA:CR33355 (5S ribosomal RNA)
- 5SrRNA:CR33421 (5S ribosomal RNA)
- 5SrRNA:CR33432 (5S ribosomal RNA)
- 5SrRNA:CR33362 (5S ribosomal RNA)
- 5SrRNA:CR33436 (5S ribosomal RNA)
- 5SrRNA:CR33396 (5S ribosomal RNA)
- 5SrRNA:CR33400 (5S ribosomal RNA)
- 5SrRNA:CR33364 (5S ribosomal RNA)
- 5SrRNA:CR33411 (5S ribosomal RNA)
- 5SrRNA:CR33447 (5S ribosomal RNA)
- 5SrRNA:CR33358 (5S ribosomal RNA)
- 5SrRNA:CR33434 (5S ribosomal RNA)
- 5SrRNA:CR33412 (5S ribosomal RNA)
- 5SrRNA:CR33427 (5S ribosomal RNA)
- 5SrRNA:CR33382 (5S ribosomal RNA)
- 5SrRNA:CR33376 (5S ribosomal RNA)
- 5SrRNA:CR33424 (5S ribosomal RNA)
- 5SrRNA:CR33418 (5S ribosomal RNA)
- 5SrRNA:CR33357 (5S ribosomal RNA)
- 5SrRNA:CR33452 (5S ribosomal RNA)
- 5SrRNA:CR33399 (5S ribosomal RNA)
- 5SrRNA:CR33386 (5S ribosomal RNA)
- 5SrRNA:CR33369 (5S ribosomal RNA)
- 5SrRNA:CR33354 (5S ribosomal RNA)
- 5SrRNA:CR33430 (5S ribosomal RNA)
- 5SrRNA:CR33379 (5S ribosomal RNA)
- 5SrRNA:CR33403 (5S ribosomal RNA)
- 5SrRNA:CR33377 (5S ribosomal RNA)
- 5SrRNA:CR33442 (5S ribosomal RNA)
- 5SrRNA:CR33378 (5S ribosomal RNA)
- 5SrRNA:CR33360 (5S ribosomal RNA)
- 5SrRNA:CR33406 (5S ribosomal RNA)
- 5SrRNA:CR33417 (5S ribosomal RNA)
- 5SrRNA:CR33393 (5S ribosomal RNA)
- 5SrRNA:CR33405 (5S ribosomal RNA)
- 5SrRNA:CR33402 (5S ribosomal RNA)
- 5SrRNA:CR33440 (5S ribosomal RNA)
- 5SrRNA:CR33394 (5S ribosomal RNA)
- 5SrRNA:CR33368 (5S ribosomal RNA)
- 5SrRNA:CR33431 (5S ribosomal RNA)
- 5SrRNA:CR33407 (5S ribosomal RNA)
- 5SrRNA:CR33437 (5S ribosomal RNA)
- 5SrRNA:CR33375 (5S ribosomal RNA)
- 5SrRNA:CR33439 (5S ribosomal RNA)
- 5SrRNA:CR33451 (5S ribosomal RNA)
- 5SrRNA:CR33433 (5S ribosomal RNA)
- 5SrRNA:CR33395 (5S ribosomal RNA)
- 5SrRNA:CR33441 (5S ribosomal RNA)
- 5SrRNA:CR33419 (5S ribosomal RNA)
- 5SrRNA:CR33397 (5S ribosomal RNA)
- 5SrRNA:CR33380 (5S ribosomal RNA)
- 5SrRNA:CR33392 (5S ribosomal RNA)

Further genes annotated to more specific terms (14):
- RpL22-like (Ribosomal protein L22-like)
- RpS28a (Ribosomal protein S28a)
- RpS30 (Ribosomal protein S30)
- RpL41 (Ribosomal protein L41)
- RpS19b (Ribosomal protein S19b)
- RpL39 (Ribosomal protein L39)
- RpS15Ab (Ribosomal protein S15Ab)
- RpL7-like (Ribosomal protein L7-like)
- RpL10Aa (Ribosomal protein L10Aa)
- RpS28-like (Ribosomal protein S28-like)
- RpL24-like (Ribosomal protein L24-like)
- RpL37-2 (Ribosomal protein L37-2)
- RpS5b (Ribosomal protein S5b)
- RpLP0-like (Ribosomal protein LP0-like)

GO term: cytosolic ribosome
A ribosome located in the cytosol.
Identifier: GO:0022626
Parent terms: is a ribosome; part of cytosol
Child terms with annotated genes: cytosolic large ribosomal subunit (54); cytosolic small ribosomal subunit (39)
